Organism: Canis lupus familiaris
Source: Gene Ontology annotations
Aspect: biological process
Evidence codes: IBA biological aspect of ancestor; IEA electronic annotation; ISS sequence or structural similarity

Genes annotated directly (5):
- CIDEA (cell death inducing DFFA like effector a): involved in, IEA
- CXCR3 (C-X-C motif chemokine receptor 3): involved in, ISS
- DFFA (DNA fragmentation factor subunit alpha): involved in, IBA; IEA
- A0A8I3RYY8: involved in, IEA
- FZD3 (frizzled class receptor 3): involved in, IEA

GO term: negative regulation of execution phase of apoptosis
Any process that stops, prevents or reduces the frequency, rate or extent of execution phase of apoptosis.
Identifier: GO:1900118
Synonyms: down regulation of execution phase of apoptosis; down-regulation of execution phase of apoptosis; downregulation of execution phase of apoptosis
Parent terms: is a negative regulation of apoptotic process; is a regulation of execution phase of apoptosis
Regulates: negatively regulates execution phase of apoptosis
